# metal ion transport (GO:0030001)

Organism: Danio rerio
Source: FishEnrichr library GO Biological Process 2018
Set type: genes annotated to a Gene Ontology biological process

Genes (16):
nherf1a, trpm7, abcc8b, abcc8, slc5a1, slc12a10, rhcgl1, cdkn1ba, abcc9, slc13a1, slc5a2, cdkn1bb, scn1bb, ca2, scn1ba, ca15a
